nuclear-transcribed mRNA catabolic process, non-stop decay
Mus musculus, Gene Ontology annotations

The chemical reactions and pathways resulting in the breakdown of the transcript body of a nuclear-transcribed mRNA that is lacking a stop codon.

Identifier: GO:0070481
Synonyms: non-stop decay; non-stop mRNA decay; nonstop mRNA decay; nuclear-transcribed mRNA breakdown, non-stop decay; nuclear-transcribed mRNA catabolism, non-stop decay; nuclear-transcribed mRNA degradation, non-stop decay
Parent terms: is a nuclear-transcribed mRNA catabolic process
Aspect: biological process
Evidence codes: IBA biological aspect of ancestor; IEA electronic annotation; ISO sequence orthology; ISS sequence or structural similarity

Genes annotated directly (5):
- Exosc1 (exosome component 1): involved in, IBA
- N4bp2 (NEDD4 binding protein 2): involved in, IEA; ISO
- Angel1 (angel homolog 1): involved in, ISS; IEA; ISO
- Pelo (pelota mRNA surveillance and ribosome rescue factor): involved in, IEA
- Skic2 (SKI2 subunit of superkiller complex): involved in, ISS; IEA; ISO
